H3K9me3_fibroblast of dermis_hg19_1
Homo sapiens, Harmonizome dataset ENCODE Histone Modification Site Profiles

Set type: histone modification site profile
Association: gene-histone modification site profile associations by modification of histone near gene in cell line
Measurement: histone DNA-binding by ChIP-seq

Genes (1059):
SLC10A4, PTGIS, ZNF140, KLHL34, FMC1, LARP6, DNAJC7, KRTAP1-1, LOC401177, RBMXL1, PSMB3, MECOM, CDCA8, SCAND2P, CNTROB, MMP11, TEN1-CDK3, MIR196A1, PPP1R12A, PARP12, MIR374A, CNTLN, TTC14, PGBD1, PIP5K1A,
RP9P, PCDHGA12, TPTEP1, SRRM1, COPS5, NEUROD1, FAM216B, HLX, CYP1B1, PMM1, FYN, ABITRAM, TIMM17B, NAIF1, PRSS22, COL15A1, DELEC1, LOC653486, SYT13, N4BP2L2, OLIG1, SNHG1, OTUD5, HPS4, PSCA,
TEKT4P2, SLC2A11, EIF5, MIR22, SNORD115-24, CEP57L1, LINC00304, NDUFA6, ZNF225, TRIP6, KHDRBS1, AGGF1, DEFB115, PTPN9, MIR135A2, KIAA1586, SCGB1C1, NPFFR1, CCDC120, MIR3689F, BIRC8, APOL6, H2AJ, LAMTOR2, FOXB2,
LYRM1, TACC2, ZNF833P, CLDN11, SDR42E1, ZNF264, ZNF345, LOC641367, EPN2, ORMDL3, TNFRSF12A, COPS2, FAM120B, MIR767, EXOC8, TSSK6, SNORD29, MIR4743, HSPA2, GTF3C4, DENND4A, CLTA, FTHL17, KLK12, CACTIN-AS1,
RRAGA, FKTN, TBXA2R, WASHC3, TIGD7, PSMA4, NLRC5, SNORA11B, KRTAP6-3, TMEM39A, RAB4A, SNORD22, MIR4300, MAPDA, LRRC57, SNRPB2, ZNF542P, NDUFS4, CCDC134, ANGPTL8, MIR23C, MIR3119-2, TMEM59, PDE12, OR4C46,
OPN1SW, SIX1, GABRA3, MIR4734, ZNF829, P2RX5-TAX1BP3, CAMSAP1, OR9A4, TAS1R3, MARK2P9, SNORD31, LZTR1, NME6, MIR517A, LOC100506730, CYP4F29P, TP53I3, PIM3, LUC7L2, ATF4, SYN1, OR10H3, KIF2B, CARMN, MESD,
MIRLET7BHG, TRAM2, RMI1, MS4A13, CBX5, MLX, PRAF2, MAP1A, TERC, ATP6V1E1, OR9G9, H3C6, ZNF814, RSPRY1, RSL24D1, SNORD24, OR4C15, VPS18, SEZ6L, GTF2A2, HMGCS1, PEX26, UBAP2L, TMED1, RNF41,
GPX1, RBM3, MIR658, GNPAT, RPL12, PHLDA1, KLF7, H2AC18, SLC66A1LP, ZIC2, BTF3L4, APPBP2, SNORA71C, ARFGAP3, ZNF331, USF1, ASCC2, SMPD1, ATP6AP1, FRMD6-AS1, GUCA1C, ZNF133, SNORA70G, GUCD1, PRORP,
TNRC6B, EBF2, DDAH1, SNORA44, FTH1, NKX2-6, PCDHGA9, UFC1, SEPTIN11, CTSA, LOC100505776, HSP90B1, MDM2, DPM1, SNORD83A, MIR3909, GABPB1-IT1, SHC4, VTI1A, SNORD115-20, ERP44, LIPT2, DESI2, TUBB6, FGF7,
OR4N4, ZFP36, KLF15, KIR3DL3, KDM3B, ITPKC, FKBP10, LCMT2, SNORD64, LOC646214, MIR4530, TMEM126A, MAGI3, P2RX2, CCDC80, DDX31, MAPK6, FKBP15, PCDHGA7, LOC401320, LTAP1, RBFOX2, SLIRP, PHF5A, ZNF667,
STXBP1, LOC284933, FANCI, MYO19, CAPN15, SP6, ZNF582, MIR548F2, PLEKHH3, MOV10L1, ANKRD42, ZNF610, CDC42EP1, CDIN1, HNRNPA1, RPL3, TEAD1, CDCP1, MAP4, MIR4729, ZC3H10, SFI1, ZNF587, PLXNB3, MIR1207,
HIRIP3, LOC401324, MIR3689D2, ZNF568, C10orf88, GBA2, CIPC, GSC2, MLH3, CDK12, MIR1248, XPNPEP3, SGCE, ZRANB2, HDGFL3, OGT, SNX21, SORCS1, UQCR10, SNORD115-44, PDRG1, TENT5A, VGLL2, SNORA63, H3C7,
SIRT3, BET1, MIR3924, MIR3667HG, EOGT, TXNDC12, TRA2B, SETD3, USP32, CDIP1, PSMB2, LCN8, OSBPL9, SYCE1, NAGA, COQ8B, TTC41P, MCL1, RABGGTA, SNORD115-36, NDUFS8, POLR3H, SNRPE, NRDE2, TXN,
RALA, BPIFA2, OR9G1, MIR3689E, PIK3IP1, DRG1, MGA, DPAGT1, BRAF, ZMAT5, ITGB3, TRAK1, SNORD115-26, ZCCHC7, ST13, KLF4, OR4M2, LOC440173, MIR3652, H1-0, P3H4, OR4C3, ZNF512, MIR1282, PITPNB,
MIAT, NOVA2, CTBP1-DT, MSRB2, MIR1301, FLRT2, SUMO2, PEG10, KDM3A, MLLT6, VPS37B, SCARF2, RPS15A, GTF3C5, MAST4, PSME3, ANKRD54, LMF2, TMEM115, MIR1469, IGF2BP1, DLX1, LILRA4, TMSB4X, TIPRL,
PI4KA, DCAF8, ROCK1P1, SNORA70, ACO2, MSI2, OR4Q3, MKRN3, ULBP1, UBA2, USP44, FDPS, ZNF22, ZNF217, SNORD115-37, LY6H, NCAPH2, WBP2NL, IRS1, LPA, RANBP17, TRIR, ABHD17C, H2BC9, PHF12,
RPL4, MAB21L1, FTL, LOC100128164, THEM4, ZNF663P, SNORA16A, PTP4A1, MIR520E, THSD7B, LRRC41, MED22, MAN2C1, KAT7, SNORA10, UBE4A, CCN1, AKR1E2, RBMXL3, ELFN1, RNASEH2C, MIR580, ZNF22-AS1, EIF5A2, OIP5,
SLC15A1, LOC728752, TMEM185B, MIR3689A, NUP85, MS4A2, MIR510, KLF14, AP1M1, ENTPD6, CALU, PSME3IP1, CFAP69, MIR520A, UBTF, FOXO3B, P2RX5, LHX2, CYP2J2, ZSCAN12, LRIF1, NLRP10, C1RL-AS1, HERPUD1, ALKBH1,
MEIS2, PSMD13, UQCRH, MIR663A, APLF, FLCN, USP27X, SLC1A6, SNORD36B, CCNK, ACTB, MACROD2, PTX3, ZNF497, TBX22, PRDM13, OR4C6, TOB2, ZNF835, MIR382, VAPB, SNRPD3, OR2T8, EEF1DP3, RBPJ,
RNF26, FRG1, RIN1, ZNF75A, CCNL2, SRSF3, CBX7, GZMB, ZNF137P, MIR4422, MIR2053, HAPSTR1, KRTAP10-9, SNORA61, MIR3689C, EIF1AX, MET, RGP1, BLM, PCDHB17P, SNORD28, RNF130, IL21R, PHC3, SLC45A2,
NUSAP1, RUSC2, SNORD108, WIPF2, LAMTOR1, MYT1, LINC00174, SNORD139, ARL4D, HERC1, RNF186, OR4K14, MIR668, GSG1, SNORD2, VPS13C, TTC8, KRTAP10-8, DCAF17, DNAJC15, MAGEC2, CASTOR1, RAMAC, RPF1, ZNF638,
PLEKHA5, THBS2, CPXM1, LINC00161, TOMM6, MAGEC3, RRP15, EMC8, SLC25A11, TMEM107, ZNF847P, PCP4L1, APOL3, DEFA6, MYL12A, TAF7, PRAC1, LOC100505782, VCPIP1, SLC25A25, RPL7A, LINC00235, SMCR8, SNORD115-15, LOC644961,
MIR4643, TLN1, DDX39B, CKS1B, TMEM230, BCL2L1, GGACT, SHC1, PDCD1LG2, MIR3689B, H3C8, ZSCAN18, RPRML, PCDHGB5, OGFOD1, BCR, LOC100379224, SNORA64, DRAM1, SPRTN, LILRA1, RHBDD1, EXOSC6, SUMO3, LILRB4,
ZNF548, JRK, SNORD36A, MIR9-2, DSC3, AFG3L1P, TMEM222, MIR585, RPS19BP1, ZBTB17, SQLE, ANPEP, PPP1R15B, GNA13, CD7, CENPI, ST7L, PRDM12, NKX2-3, COX4I1, CARD19, MIR548AL, BICD2, SNORD115-23, CAPZA1,
LSM12, SNORD115-28, TAL1, UBB, FBXO22, KBTBD7, PUM2, RNF111, H19, AQP9, EID1, LEP, S100A6, SLCO1B7, GNG5, FLJ36000, PAXX, SEMA7A, ALAS1, TUG1, OR3A1, TRIOBP, UTP23, SART3, G2E3,
CDC27, TAF1A, IZUMO4, TRAPPC1, SWAP70, NUCLEOLIN, KCNQ1OT1, MIR1204, PCDHGA3, COL6A1, SNORD116-26, PCDHGB6, OR5AS1, FRYL, MIR3668, FSAF1, MIR21, SNORD18A, PCDHGB2, LMNA, MPC2, INO80E, PRB4, MED31, FZR1,
MIR1247, YPEL3, ZNF284, ZIC1, OR4M1, SPAG6, MS4A4A, LOC100507377, SENP3-EIF4A1, SLFN12L, MIR504, OR3A2, HAUS2, RANGRF, GLE1, IKBKG, FN3K, SENP3, SNAP29, CSF2RA, VN1R10P, RASSF6, AMN, ISCU, NTAN1,
ZNF583, TAF15, OGDH, JUP, VMAC, FRG1BP, CYP2C18, TBKBP1, TBX1, C8orf44, SNORD115-27, TGM3, EIF1, CYTH4, MSL3, TLNRD1, PGBD4, UGGT1, RPL41, RANBP6, COPS3, ZBED6, SNORA78, CHFR, CHD2,
ZDHHC6, SNORA4, MIR105-2, FOXD3, MSL3B, PUF60, KHDC1, SNORD26, STAM, NAA20, FSIP1, KIF18B, GALK2, MIR485, ARHGAP39, EXT1, DCAF8L2, ZNF304, KLHL9, NKIRAS2, TM9SF4, ANKHD1-EIF4EBP3, ATP8B1, TUBGCP6, ZNF124,
HEATR3, OR5M11, TEN1, LGALS1, DBX1, SNORD36C, DHX40, RPA2, PHF2P1, SRSF5, PTOV1, FOXG1, DCAF6, FBXO48, SPACA7, HSPA8, MIR1324, STK40, PRKAR1B, MIR524, RPL6, SNX16, MSMO1, OR1A1, DUSP1,
RASEF, NKAPL, OR5L1, CYP4F11, DUS3L, ANKHD1, PIGW, DIO3, PODXL2, CHD4, ARVCF, CYB5R5, LOC285593, SCML1, LOC93432, LOC642236, C8orf44-SGK3, MAP10, NDUFA11, PRXL2C, LOC148413, OR4K17, SRRD, MAN2A1, DUSP10,
ZFP36L1, TMEM167B, MFSD11, MRPS23, TEX22, TNK1, TM4SF4, REEP3, PKM, DPPA2, ZNF727, CD47, SNORA65, IFT70A, PSMG1, MIR5047, IRAG1, CSDE1, STK38L, OR2T1, SS18, FEM1C, DKFZp434L192, VIM, OR4K13,
SUN1, NDUFA13, PCDHB15, NQO1, LINC00474, EMC7, MIR892B, SNORD30, SNU13, C19orf38, GADL1, PCDHGA10, MOB3A, EVX2, UBQLN4, NXN, SAP18, SERPINE1, PCDHB8, EFCAB6, LINC00207, NUDC, DCUN1D3, NLRP1, HNRNPK,
FAAH, DBT, KRTAP8-1, TOLLIP, VCF2, OVCA2, ZSWIM7, EXD2, CBR1, FOS, STARD3NL, RAD21-AS1, UBQLN1, SNORD83B, XIRP2, MIR545, GIGYF2, SNORA48, CFAP77, KLHL35, PCDHGB7, MTAP, AMN1, KCNJ18, RSBN1,
BARHL1, POU5F1B, TRIM71, COCH, ZWILCH, H2BC10, GNL3L, CDR1, ADPGK, PI4K2B, NHS, NAPSB, INVS, SNHG12, TMSB10, NDUFB6, DEFA10P, SUPT4H1, EHD4, MIR515-2, TCEANC2, KRTAP12-3, YJU2B, FAH, MIR3134,
MIR487A, LOC100631378, TMPRSS5, PAFAH1B2, RPRD1B, MCC, SF3A3, RPS7P5, SPRED1, ELP1, MIR892A, NEK9, PNRC1, SMTN, METTL8, SLC7A8, LINC02872, KYAT3, C1orf174, ZPBP2, LOC730159, SNORD115-21, IZUMO1, ZMYM6, CLTCL1,
BUB1B, DNAJC22, NEURL2, PCDHGB4, MIR636, MIR659, SNHG9, SLC25A51, CRKL, HRH1, IFT22, MIR2113, PICK1, RFWD3, KRTAP10-11, MLNR, CENPBD1P, RAD21, PAN2, CREB3, HYI, SNORD25, PPP2R3C, SERTAD3, DPP9,
GLRA2, TGFB1I1, SNX18, RPS19, PABPN1, DNAAF5, PSMC5, MAB21L2, H3-3B, KIFAP3, HORMAD2, MIR3689D1, SRSF2, DEK, NUDT21, UCP1, SNORA3A, CLEC5A, ZNF566, TSPYL5, MIR3610, ZNF790, LCE6A, DEGS2, ADARB2-AS1,
OSR1, PVT1, CDC6, SCO2, CARD10, PSMD7, STKLD1, NGDN, SUCO, SNORA36A, NXPE1, RAB11A, SRSF1, GSK3B, LOC100506321, MIR134, APOBEC3B, HNRNPA1P10, MIR4781, SESN1, TIAL1, EIF3L, AP1B1, ATF7IP2, MIR3129,
PARS2, JUN, SUN2, EPN1, WDFY2, SNORA81, TTC28-AS1, PEG3-AS1, ERG, KCNA3, GUCY1A2, AURKAP1, TRAF7, OR2Z1, IL17RA, SHANK3, C17orf100, EIF4A3, MRPL37, MIR4535, MS4A3, H2BC20P, LRSAM1, TEX11, RNF167,
MARK3, MIR185, MST1P2, TASOR, TOP3A, PRSS37, ACOX1, SNORD27, GADD45B, ATAD5, SNORD116-27, HMOX1, SNORD16, MIR3119-1, MTMR3, TTI1, AATF, IFT81, NUP133, MEG3, RPS2, AIF1L, PALM, SNORD60, SLC31A1,
ATP2B4, PROX1, PPP1R15A, MOCS3, SNORD43, FGF5, DCTN3, RPL27A, MIR515-1, KRTAP4-6, BLOC1S6, MESTIT1, ORC5, KIR2DS4, GRK1, ZBTB5, RRP7A, ZNF181, KIR3DX1, MRPL3, PSG10P, UPF2, SERBP1, PSMD3, MIR548AI,
TMPRSS12, SERPINH1, MB, NBPF10, ACTL8, TC2N, NCR1, HEATR6, LOC100289511
